Organism: Arabidopsis thaliana
Source: Plant Cistrome DAP-seq (O'Malley et al. 2016)
Assay: DAP-seq on native, methylated leaf genomic DNA
Peaks: 256
Target rule: peak summit from 1,000 bp upstream to 200 bp downstream of the gene start

Genes with a peak near their start (69):
AT4G33160 AT2G14860 AT2G07687 AT4G29400 AT4G35080 AT2G02610 AT3G41979 AT5G25750 LpxK AGP19 NCRK AT1G72950 AT5G51812 CLPB4 AT2G14460 LACS1 MOT1 AT3G30370 AT5G14530 DEG9 AT5G10310 OFP15 AT2G01010 GRF12 AT4G13820
AT5G23170 AT1G48830 AT5G25640 GL2 AT3G05410 AT5G61865 FRA8 AT5G40190 AT4G23760 GA20OX2 AT1G48840 AT2G01020 HDG1 AT3G01190 NF-YA6 AT3G41761 AT2G01023 HMGB5 AT3G02650 TTG2 XBAT34 AT1G57610 TIL AT1G77500 AT2G25890
AT4G22753 ZPR1 AT3G08490 AT4G29390 CLPC1 PME38 AT1G57613 GAUT11 AT5G62910 AT2G01021 AT5G11650 AT1G15885 J20 AT5G10340 AT2G01970 AT1G09176 AT1G30720 GOS11 AT1G15890

Regulon: MYB23 binding targets
Family: MYB
Product: myb domain protein 23
GEO sample: GSM1925433
